Organism: Rattus norvegicus
Source: Gene Ontology annotations
Aspect: molecular function
Evidence codes: IEA electronic annotation; ISO sequence orthology; ISS sequence or structural similarity

Genes annotated directly (2):
- Impa1 (inositol monophosphatase 1): enables, ISS; IEA; ISO
- Dcph1 (damage control phosphatase 1): enables, ISS; IEA; ISO

GO term: fructose-1-phosphatase activity
Catalysis of the reaction: beta-D-fructose 1-phosphate + H2O = D-fructose + phosphate.
Identifier: GO:0103026
Parent terms: is a phosphatase activity
